# Ciclopirox

Organism: Homo sapiens
Source: Harmonizome dataset DrugBank Drug Targets
Set type: drug
Association: protein-drug associations by manual literature curation
Measurement: association by literature curation

1-Hydroxypyridin-2(1H)-one in which the hydrogens at positions 4 and 6 are substituted by methyl and cyclohexyl groups, repectively. A broad spectrum antigfungal agent, it also exhibits antibacterial activity against many Gram-positive and Gram-negative bacteria, and has anti-inflammatory properties. It is used a a topical treatment of fungal skin and nail infections. (Chemical Entities of Biological Interest Ontology, CHEBI_453011)

Genes (1):
- ATP1A1 (ATPase Na+/K+ transporting subunit alpha 1)

Link: http://www.drugbank.ca/drugs/DB01188
